microRNA set: TUBB8
Species: Homo sapiens
Database: miEAA, miRTarBase mature

microRNAs (7):
hsa-miR-3185, hsa-miR-4253, hsa-miR-486-3p, hsa-miR-5680, hsa-miR-6862-5p, hsa-miR-7156-3p, hsa-miR-8060
